Set: col8a1
Species: Homo sapiens
Database: Harmonizome dataset GeneRIF Biological Term Annotations
Description: collagen, type VIII, alpha 1. This gene encodes one of the two alpha chains of type VIII collagen. The gene product is a short chain collagen and a major component of the basement membrane of the corneal endothelium. The type VIII collagen fibril can be either a homo- or a heterotrimer. Alternatively spliced transcript variants encoding the same protein have been observed. [provided by RefSeq, Dec 2011] (NCBI Entrez Gene Database, 1295)
Set type: biological term
Association: gene-biological term associations from literature-supported statements describing functions of genes
Measurement: association by literature curation

Genes (5):
RAD51B, COL8A1, NRXN1, COL8A2, CFH
